# STK33 (serine/threonine kinase 33)

Organism: Homo sapiens
Source: KEA3, STRING library
Content: functional partners from STRING

Associated proteins (625):
A1BG-AS1, ACCS, ACCSL, ACTN1, ACTN2, ACTN3, ACTN4, ADCY2, ADCY3, ADCY4, ADCY5, ADCY7, ADCY8, ADD2, ADHFE1, AFM, AIF1, AIF1L, AKT1, ALK, ANKRD2, ANKS1B, ANXA6, AP3B1, AP3B2,
APIP, ARF1, ARF3, ARF4, ARF5, ARF6, ARL1, ARL10, ARL11, ARL13B, ARL14, ARL15, ARL16, ARL17A, ARL17B, ARL3, ARL4A, ARL4C, ARL4D, ARL5A, ARL5B, ARL5C, ARL6, ARL6IP6, ARL8A,
ARL8B, ARL9, ARRDC1, ARRDC2, ARRDC3, ARRDC4, ARRDC5, ARVCF, ATAD5, ATM, ATP2A1, ATP2A2, ATP2A3, ATP2C1, ATP2C2, ATR, AURKA, AURKB, B3GALT5, BAG2, BCL2L1, BEND4, BRCA1, BRCA2, BRD7,
BRD9, BRWD1, BRWD3, BTBD1, BTBD17, BTBD2, BTBD3, BTBD6, C22orf15, CABLES1, CABP1, CABP2, CABP4, CABP5, CABP7, CADPS, CADPS2, CALB1, CALB2, CALM1, CALM2, CALM3, CALML3, CALML4, CALML5,
CALML6, CALN1, CALU, CAMK1, CAMK1D, CAMKK1, CAMKK2, CAT, CBLN4, CCM2, CDC25A, CDC25B, CDC25C, CDC37, CDC42, CDC6, CDC7, CDK1, CDK15, CDK16, CDK17, CDK18, CDK2, CDK3, CDK4,
CDK6, CDKL1, CDKN2A, CDKN2B, CETN1, CETN2, CETN3, CFL1, CFL2, CGNL1, CHEK1, CHFR, CHP1, CHP2, CHST10, CHST8, CIB1, CIB2, CIB3, CIB4, CLCF1, CLHC1, CLTC, CLTCL1, CLXN,
COBLL1, COPB1, CORO1A, CORO7, CPLANE2, CPNE1, CRABP1, CRLF3, CSNK2A1, CSNK2A3, CTDNEP1, CTDP1, CTDSP1, CTDSP2, CTDSPL, CTDSPL2, CUL5, CYP2R1, DDX55, DEF8, DENND2A, DENND2B, DENND2C, DGKA, DHX15,
DIP2A, DIP2B, DIP2C, DIRAS1, DIRAS2, DIRAS3, DMC1, DMD, DNAH14, DNAJC27, DRC8, DSTN, DUSP4, ECT2L, EEF1G, EFCAB11, EFCAB13, EFCAB3, EFCAB6, EFCAB7, EFCAB8, EFCAB9, EHBP1, EHBP1L1, ELOVL4,
EML4, ENPP5, EPS15, EPS15L1, ERAS, ERH, EXO5, EYA4, FAM167A, FAM167B, FBXO16, FBXO24, FBXW10, FBXW10B, FBXW2, FBXW7, FBXW8, FBXW9, FCRL6, FHIP1B, FHL1, FKBP3, FRK, FTO, GAK,
GAPDH, GAPDHS, GART, GATA2, GCSAM, GEM, GET1, GLUL, GNPDA2, GOLGA2, GPN2, GPS1, GREB1L, GRIN1, GRIN2C, GUCA1A, GUCA1B, GUCA1C, H3-3A, H3-3B, H3-5, HERC2, HMCN2, HMGCR, HORMAD1,
HORMAD2, HPCA, HPCAL1, HPCAL4, HRAS, HSF1, HSF2, HSF4, HSFX1, HSFX2, HSP90AA1, HSP90AB1, HSPA1L, ICMT, IL33, INSC, IRAK4, ITPKA, KCNIP1, KCNIP2, KCNIP3, KCNIP4, KCNS2, KCTD15, KIFBP,
KRAS, LCA5, LCA5L, LINGO2, LMO1, LRGUK, LRRC8A, LRRK2, MAGEL2, MAGI3, MAMDC2, MAP2K1, MAP2K2, MAP2K5, MAP2K7, MAP3K8, MAPK1, MAPK10, MAPK11, MAPK12, MAPK13, MAPK14, MAPK15, MAPK3, MAPK4,
MAPK6, MAPK7, MAPK8, MAPK9, MARCKS, MC4R, MEF2A, MEF2B, MEF2C, MEF2D, METTL6, MOS, MRAS, MRPL13, MRPL19, MS4A12, MTCH2, MTIF3, MTOR, MUS81, MYC, MYCT1, MYL1, MYL10, MYL11,
MYL12A, MYL12B, MYL2, MYL3, MYL4, MYL5, MYL6, MYL6B, MYL7, MYL9, MYLK, NAP1L5, NAV2, NCALD, NCS1, NDUFA9, NEGR1, NEK2, NEK6, NEK7, NIM1K, NKD1, NOMO1, NOMO2, NOMO3,
NOS1AP, NRAS, NUDT17, OCM, OCM2, OLFM3, P4HTM, PBXIP1, PCDHB2, PCOLCE, PCYT1B, PDE3A, PDE3B, PDE4DIP, PDIA3, PDIK1L, PDLIM4, PDP1, PDP2, PHIP, PIK3CA, PIK3CG, PIM1, PIM2, PIM3,
PKMYT1, PLCD4, PLCXD3, PLEKHH2, PLK1, PNMA8B, POC1B, POC5, PPEF1, PPEF2, PPP1CA, PPP1CB, PPP1CC, PPP2CA, PPP2CB, PPP3CA, PPP3CB, PPP3CC, PPP3R1, PPP3R2, PPP4C, PPP5C, PPP5D1P, PPP6C, PRDX1,
PRDX2, PRDX3, PRDX4, PRKAA1, PRKAA2, PRKACA, PRKACG, PRKX, PSMA1, PSMC3IP, PSMD3, PSMG1, PTEN, PTK7, PUF60, PVALB, QKI, QPCTL, RAB11A, RAB11B, RAB12, RAB14, RAB25, RAB2A, RAB2B,
RAB39A, RAB39B, RAB42, RAB4A, RAB4B, RABL2A, RABL2B, RAC1, RAC2, RAC3, RAD1, RAD17, RAD23B, RAD50, RAD51C, RAD51D, RAD54B, RAD54L, RALA, RALB, RALGDS, RAP1A, RAP1B, RAP2A, RAP2B,
RAP2C, RASD1, RASD2, RASL10A, RASL10B, RASL11A, RASL11B, RASL12, RBFOX1, RCE1, RCVRN, RECQL4, REL, REM1, REM2, RERG, RERGL, RGL2, RHBDL3, RHEB, RHEBL1, RHOA, RHOB, RHOBTB1, RHOBTB2,
RHOBTB3, RHOC, RHOD, RHOF, RHOG, RHOH, RHOJ, RHOQ, RHOT1, RHOT2, RHOU, RHOV, RIC3, RIPK3, RIT1, RIT2, RND1, RND2, RND3, RNF17, RPL18A, RPL27A, RPL37A, RPS6, RPS6KB1,
RPS6KB2, RPTOR, RRAD, RRAS, RRAS2, RRP15, SAE1, SAMD11, SCGN, SEC16B, SEL1L, SFN, SGK1, SGK2, SGK3, SH2B1, SH3BGR, SHPRH, SKOR1, SLA2, SLC16A5, SLC26A8, SLC2A10, SLC2A12, SLC2A13,
SLC2A6, SLC2A8, SLC4A7, SMARCA2, SMARCA4, SND1, SORCS3, SP6, SPATA21, SPO11, SPOP, SPOPL, SRA1, SRCIN1, SRF, STAP1, STK16, STK3, STK32A, STK32C, STK35, STK4, STK40, STUB1, STX10,
STX6, STX8, SYN1, SYN2, SYN3, SYNRG, TBK1, TCEAL1, TDRD1, TDRD15, TDRD5, TDRD6, TDRD7, TEKT2, TEN1-CDK3, TENT4A, TENT4B, TESC, TIMM50, TMEM18, TNNC1, TNNC2, TNNI3K, TOP1, TP53,
TPCN1, TPM1, TPM2, TPM3, TPM4, TRAF7, TRIM16L, TRIM23, TRIM66, TRIP13, TRRAP, TSSK1B, TSSK2, TSSK3, TSSK4, TTN, TUB, TXNIP, UACA, UBLCP1, UNC5C, USF1, USH1C, USP15, USP32,
USP5, VPS41, VRK1, VSNL1, WDR25, WDR86, WEE1, WT1, WWC2, XKR6, XRCC6, YWHAB, YWHAE, YWHAG, YWHAH, YWHAQ, YWHAZ, ZBTB8B, ZC3H4, ZCCHC14, ZGPAT, ZMYM6, ZNF304, ZNF460, ZNF519
